Positive Chemotaxis (GO:0050918)
Homo sapiens, Enrichr library GO Biological Process 2026

Set type: genes annotated to a Gene Ontology biological process
Resource: http://www.geneontology.org/

Genes (18):
ANGPT1, CORO1A, CX3CL1, DEFB104A, FGF10, FGF7, FPR2, GPNMB, LGALS3, MET, NRP1, PLXNB3, PTPRJ, SCG2, SCRIB, SEMA5A, TSC2, VEGFA
